CEREBROFACIAL ARTERIOVENOUS METAMERIC SYNDROME
Homo sapiens, Rat Genome Database disease ontology annotations

This is a group of rare arteriovenous malformations characterized by unilateral vascular malformations in a metameric distribution involving the craniofacial region. Subtypes differ according to the distribution of lesions.

Identifier: DOID:9002640
Synonyms: CAMS
Parent terms: is a arteriovenous malformations of the brain; is a syndrome
Evidence codes: IAGP association of genotype and phenotype

Genes annotated directly (1):
- GNA14 (G protein subunit alpha 14): IAGP from ClinVar
